Gene list: MP:0000228 abnormal thrombopoiesis
Species: Mus musculus
Database: Enrichr library MGI Mammalian Phenotype 2017
Set type: genes associated with a phenotype

Genes (10):
Stim1 Bnip3l C1galt1 Gata1 Wdr1 Il6st S1pr4 Pik3c2a Myh9 Pgm3
